U2 snRNP (GO:0005686)
Caenorhabditis elegans, WormEnrichr library GO Cellular Component 2018

Set type: genes annotated to a Gene Ontology cellular component

Genes (15):
F40F8.11, mog-2, phf-5, prp-21, repo-1, sap-49, sftb-1, sftb-2, sftb-6, snr-1, snr-2, snr-3, snr-4, snr-6, snr-7
